adenocarcinoma in situ
Xenopus laevis, Alliance of Genome Resources disease annotations

An in situ carcinoma that derives from epithelial cells of glandular origin.

Identifier: DOID:4943
Synonyms: Intraepithelial Adenocarcinoma; intraepithelial adenocarcinomas; Preinvasive Adenocarcinoma; preinvasive adenocarcinomas
Parent terms: is a adenocarcinoma; is a in situ carcinoma; is a Morphological and Microscopic Findings
Evidence codes: IEA electronic annotation

Associated genes (1):
- fancf.L (FA complementation group F L homeolog): implicated via orthology, IEA based on FANCF (Hsa)
